sarcoplasm
Bos taurus, Gene Ontology annotations

The cytoplasm of a muscle cell; includes the sarcoplasmic reticulum.

Identifier: GO:0016528
Parent terms: is a cytoplasm
Child terms with annotated genes: sarcoplasmic reticulum (52); junctional membrane complex (6)
Aspect: cellular component
Evidence codes: IBA biological aspect of ancestor; IEA electronic annotation; ISS sequence or structural similarity

Genes annotated directly (1):
- MB (myoglobin): is active in, IBA | located in, ISS; IEA

Genes annotated directly: located in, IEA (6):
GSN, JPH1, JPH2, JPH3, MEF2C, NOL3

Further genes annotated to more specific terms (51):
ATP2A1, REEP5, SLC30A7, LOC112445968, BAG5, ATP2A3, ATP2A2, SRL, FKBP1B, CALR, HSP90B1, PLN, S100A1, LOC783879, ANK1, ITPR3, CAMK2D, CMYA5, CAMK2G, CAMK2B, IRAG1, DHRS7C, RYR1, CAMK2A, MANF,
SYNE2, A0AAA9S9T4, STIM1, THBS1, HAX1, CACNA2D1, ITPR2, CALU, AKAP6, FKBP1A, RASD1, NOS1, POMT1, TMEM38A, THBS4, TRDN, CASQ1, RYR3, BBS5, JPH4, RYR2, ITPR1, MTMR12, TMEM38B, JSRP1,
CASQ2
